Organism: Homo sapiens
Source: Gene Ontology annotations
Aspect: molecular function
Evidence codes: EXP inferred from experiment; IDA direct assay; IEA electronic annotation; IPI physical interaction; TAS traceable author statement

Genes annotated directly (5):
- FNTA (farnesyltransferase, CAAX box, subunit alpha): enables, IDA PMID:16893176; TAS PMID:8106351; IEA
- RABGGTA: enables, EXP PMID:7991565; IEA
- PTAR1 (protein prenyltransferase alpha subunit repeat containing 1): enables, IEA
- PGGT1B: enables, IDA PMID:16893176; IEA
- RABGGTB: enables, EXP PMID:7991565; IEA

Complexes and other annotated entities (1):
- Protein geranylgeranyltransferase type III complex: enables, IPI PMID:32128853

Further genes annotated to more specific terms (1):
- CHM (CHM Rab escort protein)

GO term: protein geranylgeranyltransferase activity
Catalysis of the covalent addition of a geranylgeranyl (20-carbon isoprenoid) group via thioether linkages to a cysteine residue at or near the C terminus of a protein.
Identifier: GO:0004661
Synonyms: protein-cysteine geranylgeranyltransferase activity
Parent terms: is a protein prenyltransferase activity
Child terms with annotated genes: CAAX-protein geranylgeranyltransferase activity (2); Rab geranylgeranyltransferase activity (5)
